Set: compound eye photoreceptor development (GO:0042051)
Species: Drosophila melanogaster
Database: FlyEnrichr library GO Biological Process 2018
Set type: genes annotated to a Gene Ontology biological process

Genes (77):
- rau (rau)
- S (Star)
- ttk (tramtrack)
- oc (ocelliless)
- RhoGAP100F (Rho GTPase activating protein at 100F)
- stan (starry night)
- DCTN1-p150 (Dynactin 1, p150 subunit)
- tutl (turtle)
- Rac1 (Rac1)
- sev (sevenless)
- rno (rhinoceros)
- lola (longitudinals lacking)
- lz (lozenge)
- PQBP1 (Poly-glutamine tract binding protein 1)
- Lar (Leukocyte-antigen-related-like)
- EMC3 (ER membrane protein complex subunit 3)
- Rab11 (Rab11)
- Amph (Amphiphysin)
- pnt (pointed)
- Rab6 (Rab6)
- Nrk (Neurospecific receptor kinase)
- vimar (visceral mesodermal armadillo-repeats)
- seq (sequoia)
- dac (dachshund)
- Smyd4-4 (SET and MYND domain containing, class 4, member 4)
- crb (crumbs)
- Pten (Phosphatase and tensin homolog)
- SP2353 (SP2353)
- capt (capulet)
- CadN2 (Cadherin-N2)
- Mob2 (Mob2)
- dysc (dyschronic)
- Dab (Disabled)
- Ten-m (Tenascin major)
- hook (hook)
- p47 (p47)
- Atx2 (Ataxin-2)
- N (Notch)
- Smyd4-1 (SET and MYND domain containing, class 4, member 1)
- Doa (Darkener of apricot)
- tsr (twinstar)
- mbl (muscleblind)
- Pph13 (PvuII-PstI homology 13)
- Nct (Nicastrin)
- Afti (Aftiphilin)
- Lis-1 (Lissencephaly-1)
- eys (eyes shut)
- Rip11 (Rab11 interacting protein)
- Vps4 (Vacuolar protein sorting 4)
- grh (grainy head)
- boss (bride of sevenless)
- Smyd4-2 (SET and MYND domain containing, class 4, member 2)
- Liprin-alpha (Liprin-alpha)
- fry (furry)
- aop (anterior open)
- prom (prominin)
- sens (senseless)
- eya (eyes absent)
- rumi (rumi)
- bdl (borderless)
- AP-1sigma (Adaptor Protein complex 1, sigma subunit)
- Cpn (Calphotin)
- lilli (lilliputian)
- jeb (jelly belly)
- ninaE (neither inactivation nor afterpotential E)
- CadN (Cadherin-N)
- chp (chaoptin)
- Cam (Calmodulin)
- Smyd4-3 (SET and MYND domain containing, class 4, member 3)
- Rich (RIC1 homolog)
- msk (moleskin)
- Syn2 (Syntrophin-like 2)
- Moe (Moesin)
- Alk (Anaplastic lymphoma kinase)
- spi (spitz)
- klar (klarsicht)
- didum (dilute class unconventional myosin)
